Gene set: Barakat syndrome
Species: Homo sapiens
Database: Enrichr library DisGeNET
Set type: genes associated with a disease
Resource: https://www.disgenet.org

Genes (12):
- SP1 (Sp1 transcription factor)
- GATA3 (GATA binding protein 3)
- STS (steroid sulfatase)
- ZFPM2 (zinc finger protein, FOG family member 2)
- ZNF2 (zinc finger protein 2)
- DGS2 (DiGeorge syndrome/velocardiofacial syndrome complex 2)
- HSP90AA1 (heat shock protein 90 alpha family class A member 1)
- DGCR2 (DiGeorge syndrome critical region gene 2)
- QRSL1 (glutaminyl-tRNA amidotransferase subunit QRSL1)
- PTH (parathyroid hormone)
- GCM2 (GCM transcription factor 2)
- SLC18A2 (solute carrier family 18 member A2)
